Gene list: morphological abnormality of the central nervous system
Species: Homo sapiens
Database: Harmonizome dataset GWASdb SNP-Phenotype Associations
Description: A structural abnormality of the central nervous system. (Human Phenotype Ontology, HP_0002011)
Link: http://jjwanglab.org/gwasdb/gwasdb2/gwasdb2/go_trait/HP:0002011
Set type: phenotype
Association: gene-phenotype associations by manual GWAS curation
Measurement: genetic association by data aggregation from genome-wide association and other genetic association studies

Genes (1633):
KANSL1, TOMM40, HMGA2, APOC1, NEDD4, UBE2A, NECTIN2, SPON1, LRRC20, CNTN4, TACR1, EMC1, FRMD6, CADPS2, BOK, SHB, GLYATL3, CSMD2, FARP1, ZNF536, CD93, PROP1, BICD1, TRAF3, MDK,
GPM6A, TNIK, PIWIL1, IGF2R, GPC5, FOXO3, CPAMD8, PDZRN4, MXI1, SVIL, RMDN2, NCAM1, KCNIP1, COL27A1, KCNMA1, ST3GAL3, ACOXL, LRP1, RASSF5, PTK2, PIKFYVE, CSMD1, SLCO3A1, MLF2, GID8,
MAGI1, CTNNA3, CYP4F11, NPHP3, PLD5, COL4A4, CDHR1, DDR2, TANC2, ADAMTS16, N4BP2L2, GALNS, ASCC3, TESC, HDDC2, PLEKHM1, EGFLAM, MAPT, CTTNBP2, DMXL1, RGS12, ZNF385D, CPS1, BICRAL, PPFIA4,
TMCO5B, AK5, ZRANB1, SLIT2, ATP8B1, ITPR2, SELENBP1, IQGAP2, CAP2, ADAMTS6, PTPRT, CDH9, FER1L4, CREB3L1, DCAKD, LOC645177, IPO13, MYLK4, LRIT2, SEMA5B, COL18A1, EPAS1, SCN3A, FOXN3, SORCS2,
ARHGAP27, PDCD11, THSD7A, PAK5, SCEL, OTUD7A, TAF5, ITPA, STAT6, ESRRB, CYB561, ACTN1, SIM2, NIN, ATP5MK, ZFYVE28, STK38L, DCC, SLC6A6, CALHM2, TMEM14A, AUTS2, TNFSF13B, ANKRD55, MADD,
TBX15, FHDC1, PPRC1, PGR, BRINP3, CRHR1, OXCT1, ERGIC3, KCNB1, ZNF408, TPP2, ANO2, FZD3, NMT1, ASPA, RALBP1, TTC17, LOC253573, ATP8B4, SEC23B, ITGAV, MECOM, NQO1, LINGO2, C20orf173,
FBXW8, APOE, CDKN2B-AS1, CYP19A1, CNTNAP2, HLA-DRA, TRIM65, MYO16, ADAM32, GMDS, CLU, CR1, CASC15, NOTCH4, SOX5, CDH13, TRIM47, BARD1, ADARB2, TNPO3, PDE8B, HLA-DPA1, LRP1B, CDKAL1, MPDU1,
CNNM2, SENP3, TRPM1, GPC6, MACROD2, FRMD4A, PTPRD, CNTN5, TERT, CNTNAP5, LOC285692, TMPRSS15, APBB2, WBP2, DLG2, SETBP1, ABCA7, GRM7, MTHFD1L, SLIT3, EXOC3L2, BCAS3, DOCK1, PRDM16, HACE1,
FMN2, SLC25A24, FHOD3, KIF26B, LOC100128714, LMO1, ASIC2, TNR, WNT16, FAM3C, DAB1, HDAC9, ADCY2, LUZP2, OPCML, CDKN2B, ARMC9, RBMS3, PLCB1, SDK1, KCNIP4, PITRM1, SORL1, C9orf72, PTGDR,
RBFOX1, AGBL1, MS4A6A, MLLT10, PPP1R37, UNC13A, NRXN3, CPED1, CDH4, BCL3, NKAIN2, PTK2B, ZFHX3, CHL1, ATXN1, TIAM1, STAT4, TACC2, PICALM, FMNL2, GALNT17, ARHGAP24, CFHR3, AGER, LRRTM4,
ZMIZ1, KCTD8, NKAIN3, CCDC3, LIN28B, IGSF21, ZNF423, CACNA2D1, GLIS3, KCNK2, STARD13, DPP10, KIRREL3, LARGE1, RORA, DLGAP1, TREM2, TGM6, LRRC4C, FHIT, CACNA2D3, GRIN2B, DPYD, BCAM, ALDH2,
RTEL1, DBT, PCDH11X, EXOC4, PRKN, EFEMP1, ADGRB3, ARNT2, DGKI, ADAMTS9-AS2, CHN2, SLC35A3, FBF1, GRM5, SLC9A9, NPAS3, PLPP4, PDZD2, PRKCA, ABLIM1, TENM4, CDH23, IL1R2, MRPL38, LIPC,
ARHGEF10, MOB3B, CP, NT5C2, NAV2, TEK, KIAA0040, PMF1, EGFR, UNC13D, PRKG1, STK32B, CELSR1, COL25A1, LTBP2, MSRB3, PHLDB1, CD2AP, TRPC4AP, CARMIL1, BZW2, NALF1, DISC1, MTHFD1, NFIB,
RYR2, MPZL1, GAB2, RAP1GAP2, PALM2AKAP2, SYNE3, ACOX1, LRIG1, NXPH1, SHROOM3, TGFBR2, PRDM11, ARAP2, GRIK4, PRRC2A, ATXN7L1, CALHM1, AMZ2P1, SPAG16, LIMS2, DCLK1, AGBL4, FGD4, PARVB, SNX29,
PCSK6, SH3TC2, MSH5, EDEM2, KCNG2, VSNL1, DSCAML1, BIN1, NRXN1, NALCN, ADAMTS18, HECW1, FRMD8, CACNB1, ZFP64, PPP1R36, PSORS1C1, ZCWPW1, PCNX1, TG, LEPROTL1, SEMA5A, FOXP2, GALNT18, COL14A1,
TMEM132C, PITPNC1, PRMT8, XPNPEP1, SMAD3, PREX1, CACNA1G, F5, KCNQ3, PLA2G4A, UGT1A10, TRMT13, BCAN, LPP, ESRRG, SYNE1, CSMD3, SLC39A11, SUSD2, SASH1, DHX57, ABCC1, AGMO, GEMIN6, MAP3K1,
SPP2, MAST4, TMEM132D, ANK1, SLC71A1, STX2, SGCD, GNG12, SLC25A44, TNXB, HSD17B12, CAMK2D, ZNF385B, CD247, ANO3, CACNA1E, ICA1L, FTO, GNA13, ASAP1, KIAA1549, NCOA2, FAM120A2P, NCK2, CPNE4,
DSCAM, EYA1, TMEM181, KAZN, ARHGAP44, CALCRL, PPM1H, DNAH9, RIMS1, DDAH1, PIGL, STXBP6, TNIP1, GNL3, CMTM8, ERBB4, ITPR3, PTPRZ1, PARD3B, NKPD1, PCGF6, XKR4, SLC24A4, GPCPD1, PSMF1,
ITPRID1, HLA-DPB1, MYO6, PRKAB1, CREB3L2, CAPN13, JARID2, SEMA6D, ADRA1A, SRGAP3, COLGALT2, SH3PXD2A, SRSF7, CARF, SPHKAP, FERMT2, SHANK2, AK9, KRT18P55, UNC13C, GALM, SLC25A26, FGF12, WASF3, SUSD3,
RHBDD1, CTNNA2, EDNRA, MGMT, PDE7B, SAP30L, CELF1, FAM13A, CACNA1C, AMPH, DNM1L, CAMTA1, GRID1, KCNH1, ABTB3, IGSF5, NELL1, PEX14, TMTC2, SNTG1, PDE4B, GLIS1, ZNF804B, ARSG, CELF2,
MCC, SGCZ, PPP1R14C, NCKAP5, MMAB, NHSL1, FAM194C, SLC22A4, ERI3, PARVA, EPHB1, CLMN, LHFPL6, RNF213, KIFAP3, ABCC13, BCAT1, SNRPN, L3MBTL4, UBE3B, NRG2, PLXNA2, PVR, LRFN2, RAB5B,
KCTD10, THRB, TOX2, MICAL2, MAP3K20, CASS4, ROBO2, UPF2, SLC35F3, AGAP1, LTBP1, SULF1, SMYD3, IL1RAPL1, SLC24A3, GRIK2, ABCA9, TENM2, ARHGAP26, BOLL, GYS1, ATP2B2, DPH6, GARIN1B, RAPGEF4,
TGFA, NAALADL2, KCNK17, SPTB, PGCKA1, PSD3, MARCHF1, CRADD, ALCAM, GCFC2, CCDC73, HIVEP3, PPP1R16B, GABRA3, SSBP3, GALNTL6, INSC, MED13L, TRPC4, DOCK8, PLEKHA7, HS3ST4, DOK6, LSP1, LOC100506272,
AKAP12, CA10, WDFY3, LHCGR, NGEF, NTM, RYR3, VWA3B, RBFOX3, PCDH15, COBLL1, CEP128, EXT1, NDUFAF6, SP6, MSRA, ADGRL3, CAMK1D, CAST, NUP62, CTIF, GLI2, KSR2, CNNM1, PTPRM,
FMN1, ASTN2, MOBP, UPP2, ANKRD29, BABAM2, FRMPD4, COL4A2, RAB3C, MALRD1, DIAPH2, WWOX, CCDC125, ZNF618, PDK1, IQCE, CC2D2A, MS4A4E, TSPAN18, PLXDC2, OLA1, GABBR2, LHFPL3, ANXA13, MBD5,
HSPA1L, DNAH12, WIF1, PIK3C2G, ABCC4, MYO18B, SNX10, FBXO5, TAFA1, CDK14, MDGA2, MYO10, RAB20, GLT8D2, UNQ6494, PPP2R2C, PCDHGB4, WDR41, AFF1, EFNA5, CYCS, ENTREP2, BANK1, BNC2, DNAH5,
SOBP, PHF21A, IGFN1, CENPF, GRM8, SORBS2, ADAMTS17, PXDNL, WHR1, CCSER1, SYN3, TMEM105, PRKAG2, SGPP2, INTS7, GRIA1, CTBP2, WDFY2, ARL6IP6, OSBPL1A, MKLN1, SHISA6, RPSAP52, SLC4A8, GABRG3,
PPP1R3B, CENPV, SPPL2A, DPP4, TAF4, ATP2A3, ELOVL7, HLA-DQB2, SARM1, SMARCA2, ATP10A, THSD7B, RSRC1, NEK2, ZHX2, SLC6A1, MED16, PAPPA2, SLC5A4, ERN1, TRIP4, SCIMP, VAT1L, ANO4, MGST2,
IPPK, TRAF5, DTD1, ADGRF5, CACNB2, TTC3, PHF20L1, PFKP, SGSM1, SLC16A7, UNC5C, KIAA0513, KCNC1, ST18, DCHS2, PRKCH, SACM1L, TGFBR3, CPZ, XPO4, TANC1, ACSL1, AP2A2, STK36, SPSB4,
ZDHHC13, SIMC1, LRAT, MTUS2, CLPTM1, GRIP1, DDX4, SLC24A2, CAPG, SUN3, GLDN, PRUNE2, ARHGAP20, ABHD2, NCS1, SQSTM1, IMPA2, LAMA3, UBE2Z, GRID2, CLEC16A, ACOT11, MEGF10, SPTLC3, PRRC2C,
SCN8A, CCDC83, CES1, FBXO15, VPS13B, GRB10, ARHGEF2, ADGB, ELMO1, SSBP2, SLC1A7, CCDC134, TIMM21, SLC35F1, C7orf57, TRIM27, FLVCR1, NUDT14, CDC45, MCM8, NAA40, IKZF1, TSBP1, LOC100379224, EEF1DP3,
CFAP263, TDRD10, CIMAP2, LOC390956, TTC27, NR6A1, RELN, IFRD1, MROH8, SLC4A1AP, ZBP1, VPS37A, PLEKHG1, CAMK4, CIT, PLXNA4, A2ML1, PDGFRL, LRCH1, APOC4, UTP20, MIR205HG, TRAPPC11, CDON, ADAMTS12,
MEF2C, CELA2A, MAGI2, BET1L, CCDC81, AFG2A, DUSP16, IL6R, CDH20, HPCAL1, EML1, EPHA1, EPS15L1, STK24, SELL, TMEM196, IFNGR1, ADCK1, AKAP6, CALCOCO2, MINDY4, CYP7B1, CFAP45, GDA, ZNF532,
IL31RA, DOK5, DNAH7, GPATCH2L, RIN3, IFT74, ZNF320, LINC03122, PTPRF, CNOT2, KDM4A, LRRC69, COL8A1, TLE1, HCN4, STUM, DIAPH3, DOCK4, UGGT2, TMEFF2, ABCA12, RAC2, USP10, POLN, APBA2,
SUSD1, CRBN, RPN2, PHC1, C8orf34, ADCY8, FNDC3B, PCSK5, FAM149A, SLC71A2, KAT2B, CUBN, ARSB, ADAM23, SLC2A9, FIG4, CLSTN2, PHLPP2, TMEM71, ANKS1B, NT5C1A, BASP1-AS1, ZFPM1, STK11, LINC00189,
CHD6, MORN2, IL22RA2, ADAMTS2, PROX1-AS1, ZNF224, DIP2C, RSPO2, ADGRG1, UMODL1, NAV1, SLC18A1, PPARGC1B, USP35, TPTE2P1, ADAM17, ZNF197, KLF12, PUM3, ZNF366, OSBPL10, SGK1, CRLS1, RELB, CORT,
CSGALNACT1, SLC28A1, EFR3A, MPP7, SPAM1, MAL2, SNRNP48, SLC5A9, HEATR5B, OPRD1, BTLA, CPNE8, SVBP, RETREG1, LINC00474, CHRM2, RHBG, LOC100652824, SREBF2, TPRXL, CDH18, CHAMP1, TBC1D22A, MARCHF10, GEMIN7,
IFI44L, DYSF, RLF, TAFA5, CEP44, ZNF534, LINC03033, CREB1, PKD1L1, NXN, NLRP9, MORC3, RGS13, PPP1R11, RNFT2, DDX31, MS4A2, SLC2A5, OGFRL1, SLC6A17, ADAMTS9, AKT3, ANO10, TRPM7, RASGRP4,
ANKRD62P1-PARP4P3, CYP2R1, CYP7A1, BRPF3, CYP4Z2P, MCUB, SLC25A45, ESR2, NRG3, SLC12A8, TNRC6C, SAMSN1, BNIP2, SYN2, IQSEC3, TRIM15, MS4A4A, PPT2, ABCA4, DGCR2, CNDP2, ELAVL4, CERS3, WDR88, ELAVL2,
NHLRC2, CRHBP, STIM2, TIMP2, GALNT14, IL34, NCOR2, PZP, ZNF608, SLC39A10, DGKQ, MAN1B1, FYB2, LRRC39, BRMS1L, LOC146513, PHACTR1, PDE4D, ATP6V0A4, HHAT, CASP6, ZMYND15, SCN2A, DRC8, NWD1,
ANO6, GRM1, POPDC1, ELK3, ARHGEF38, PAK4, TAFA4, TAS1R2, PRKCE, TTYH1, MGLL, BCAR1, PPM1B, AEN, GAD2, LOC100507195, OTOG, DRD1, CFAP57, TLR10, VAMP3, CASQ1, CDC42BPA, BTNL2, ALLC,
STK4, ADRB2, RPS6KA2, CYP4B1, EFCAB14, ALKBH6, ATP7B, BCL2L2, SASS6, CALM1, RPRD2, XYLT1, SLC25A14, LRPPRC, DGCR8, ITGA9, UBA2, CLIP3, CD1E, SRGAP1, NEDD9, ARMC3, RBM20, RALGAPA1, WDR1,
TEX38, TANGO2, TNFRSF11A, SLC8A2, UTP14C, PTPRN2, SAMD3, RFX2, POTEA, WWC1, NR5A2, PCNX2, SKIC2, LOC100652894, PNLIP, SUGCT, SCARB1, C4orf17, FLJ33534, PIEZO2, ABCC10, MIS18A, MAP4K3, CTDSPL, ACSL4,
LOC440040, BMP5, GLCCI1, PTPRO, DACT3, PAQR5, GPA33, CCN4, DCHS1, CD86, ALG11, LOC729911, RANBP1, MEGF11, REPS1, TCEA1, APLNR, SPACA7, ABAT, GRK6, MAN1A1, LOC100288728, AIFM2, HABP2, DEPDC5,
HTR4, SFRP2, ACAN, KLHL29, SP100, ATF6, SAMD12, BCL9, CYRIA, RNF14, MED17, C22orf31, WIPI2, KCNV2, FHL3, NRSN1, ERC1, HEPACAM2, GSTZ1, AOAH, CFH, ZDHHC8, DEFB122, GTSF1, COPA,
ZNF555, CARINH, DEPTOR, RNF168, OPN5, CDH8, ATP8A1, IRF4, ZNF124, MRM3, ARHGEF11, SCFD2, SLC13A1, POMT2, GALP, TEAD1, TOX, CBLC, OSBP2, B3GLCT, MS4A3, UBA6, GRIA4, CR2, IL16,
FOXP1, MRPL23, SH3YL1, HTRA1, NAP1L1, ZNF257, TBC1D8, KIF16B, CABIN1, HS2ST1, MAN2A1, EGLN3, GPR137B, OR2M7, PREX2, NDUFB9, CD8A, INTS9, ST3GAL1, POF1B, SLC67A1-AS, CFAP43, MAMDC2, ZNRD2, LOC285768,
GLRX3, BPIFB3, LOC399715, LEPR, CWF19L2, BMPR1B, SLCO4A1, NRF1, CBLB, ZBTB38, TXNDC11, ST6GALNAC3, TTC1, DPP9, SEMA6B, PPA2, IRF8, MEIOB, CEP152, KCNQ1, PLBD1, TNK1, GRAMD1B, SFSWAP, KCNK10,
COL23A1, TTC23, NCSTN, NKRF, HAS2, TMEM165, MELTF, SHISA9, SORCS1, ANKAR, CARMN, SPOCK1, MAML2, MYO7B, SLC38A9, MGST3, PIGR, CEP164, NDP, AFG1L, SHCBP1, CD38, MBL2, DNER, RP9P,
LOC728392, SYT9, NDUFV3, GRK3, UNC79, PRR5L, ANK2, CRAT, GNAI1, TRIM67, NAMPT, WDR33, HIPK1, CHSY3, NUDT3, GLOD4, CYP4F12, PITPNM3, MSH2, FBXO8, MIPEPP3, DLEU7, DOCK5, DTNBP1, FAM241B,
FAXC, TTLL6, ROBO3, MLN, ROBO1, CNTFR, PAX7, MEIS1, ABTB2, PLA2G4C, TAP1, PLEKHG5, DYNC2H1, RBMS2, ST6GAL2, TSPAN16, DDX10, RNF144B, TMEM222, PKNOX1, LEMD2, ST6GAL1, WNK2, IRAK2, VPS50,
LINC02914, SFTA3, SLC25A37, ARSJ, C17orf67, TRAPPC9, GYS2, NOL10, PAIP2B, JAKMIP2, PEMT, CD33, DCAF17, RERE, UFSP2, HUNK, CHODL, MYOCD, CLIC5, PP2D1, DELEC1, PKHD1, MAP3K4, PMS1, SEMA3D,
GABRB1, MSI2, ERCC6, TLK1, AADACL3, TLR1, ERICH5, SRBD1, CSRNP3, AUH, TBC1D20, C1QB, PLSCR3, CNTLN, SPEG, AXIN1, ARID1A, MGAM, FAM13B, CAMK1G, ATOSA, HLX, PVT1, STX17, PPP4R1L,
CETP, ARHGAP6, KRT82, EXO1, LOXHD1, TMEM91, FBXO32, ITPR1, LY6E, MTHFR, GFOD1, LOC100505841, DRD2, MVK, HPGDS, MROH2A, GNG7, RAB22A, RAI1, CORO7, ATP2C2, GHR, CIDECP1, TYW1B, ADD2,
MTUS1, PRR5-ARHGAP8, THUMPD3, SGMS1, PDGFD, HCG26, PASK, ITGAM, EPHA5, PCK1, BFSP1, ONECUT2, ARHGAP45, DSG2, MAOB, PMEL, SYNPR, SEMA4D, ZDHHC23, TTLL11, TRMT2B, CSN3, PRIMA1, REPS2, PTPRC,
INO80D, C2CD2, UBXN11, ZNF382, IGBP1, SYTL4, NUDCD1, DIRC1, HAUS4, TRPC6, PILRA, FGF17, MBNL1, DNAI1, IL1RAPL2, ZNF229, AGTPBP1, CD44, PTN, AQP9, CHCHD3, LOC158435, NLGN4X, SCG5, KCNK16,
GNB4, TMEM163, DMD, PPFIBP1, TEAD4, LOC284294, KLHL4, SLC25A21, GLRA2, RAB9A, UBE2R2, OR6X1, RNF144A, TCF4, FGF1, DSC1, TUBB, CCL25, LOC400958, PART1, IVD, ACOT9, RPS9, TRIM8, LOC100505718,
CAPN9, IL21R, MGAT5B, FAF2, MRC2, TUSC3, CCND2, ATAD2, BIN3, CRIM1, SEMA3A, EHF, NLRP1, CADPS, REPIN1, ZNF185, IQCJ, LOC645949, VCAN, ABHD17C, GRIA3, OSBPL8, CADM2, COL22A1, HDC,
NRK, PTPRB, DYNC1I1, ODAM, SLC30A8, SLC4A11, ZNF365, ACR, MICAL3, SUPT3H, FER, NOS2, PALS2, GOLM2, CREB5, METTL15, ME1, ROR1, SSTR5, NOL4, SNHG32, DNM3, BRCC3, EVA1A, NSMCE2,
KRR1, CALN1, C1orf87, OTULIN, ARHGAP18, PLA2R1, ANKH, TMEM87A, UBE2H, NSMAF, SCG2, MIR99AHG, ZNF23, FAHD1, ALDH1L1, ATP6V0D2, TRANK1, STYK1, FSTL5, ZNF839, STARD9, ATP8A2, EPCIP, GRHL2, RIT2,
IL17RB, GNB1, GOLM1, HLA-F-AS1, ADSS2, NRG1, CRYL1, FBXO40, MBOAT1, CTNND2, FER1L6, LIPK, LOC100533997, HGSNAT, SYDE2, CHST11, KRT83, SLC2A13, ASPH, TRIM33, KLF8, TRIM14, KALRN, CHORDC1, DCAF12,
KHDRBS2, GCLC, CARS1, STX8, TGOLN2, PIK3C3, KCNAB2, BEX5, LOC646730, KIAA0753, PDLIM5, KCNT1, NEBL, GSTA3, PDE1B, THTPA, PRPS2, APOO, MREG, KDM4C, RNGTT, DGKH, LOC100288181, PHF2, CDAN1,
PSME4, TTC7A, GATA3, RREB1, FANCD2, YES1, AKAP7, RTN1, TBL1X, PLPPR5, ZNF271P, DNAH11, FBLN2, OR8G5, RAPGEF1, DENND6A, ZNF208, ADGRL2, FGF14, ZNF414, TSHZ3, TGFBRAP1, DNAJC6, FANCC, FOCAD,
COL4A1, UPK1B, SLC17A2, GDPD2, MECP2, ELOVL6, ALAS2, FNTA, PASD1, LOC284395, ITGA4, GSTA4, PLGRKT, FAM216B, IRAG1, PLA2G2E, MAPK1, LMBR1, IL12RB2, CHIT1, FGF13, CFAP96, LOC100505504, CSF1R, GRIN3B,
LMNA, GLRX, ALK, SCN4A, DAAM1, RASGRF2, ACYP2, LRRC3B, CCDC136, EEPD1, GNAT2, NOC3L, WDR25, TMEM233, JAK2, TLL1, GABRB3, STAC, PIP4K2A, ATP6V1C1, ZDHHC7, ASAP2, TEX41, APBA1, PID1,
VAV3, IRAK1, SCD5, RAMP1, ACTL8, GGA2, SNRPD3, RTN4R
